Organism: Caenorhabditis elegans
Source: WormEnrichr library Coexpression Predicted GO Biological Process 2018
Set type: genes predicted for the term from their co-expression with genes already linked to it

Genes (56):
lgl-1, mel-11, tol-1, hbl-1, cdc-14, rin-1, let-502, rbr-2, mbk-2, sdn-1, vab-1, pqn-80, noca-1, afd-1, nfyb-1, ina-1, kal-1, zfp-1, egl-27, nab-1, mix-1, cbp-1, dpy-27, let-418, unc-71,
hsf-1, rnp-1, sax-3, cam-1, wnk-1, mes-4, cnt-2, spat-3, hmp-1, wdr-20, ehs-1, coh-1, csk-1, ztf-8, ced-5, daf-1, hmr-1, ebax-1, mab-20, epc-1, emb-30, F14B4.1, bet-1, exc-4, lat-1,
F47G4.4, hmp-2, sur-2, unc-40, let-526, daf-19

Gene set: vulval development (GO:0040025)
